Organism: Candida tropicalis MYA-3404
Source: Gene Ontology annotations
Aspect: molecular function
Evidence codes: IEA electronic annotation

Genes annotated directly (1):
- STE2: enables, IEA

GO term: mating-type alpha-factor pheromone receptor activity
Combining with the mating-type alpha-factor pheromone to initiate a change in cell activity.
Identifier: GO:0004934
Parent terms: is a mating-type factor pheromone receptor activity; is a peptide pheromone receptor activity
